# GOBP_PODOSOME_ASSEMBLY

Organism: Homo sapiens
Source: MSigDB 2026.2.Hs, GO biological process

podosome assembly

Members (11):
- IL5 (interleukin 5)
- SH3PXD2B (SH3 and PX domains 2B)
- DBNL (drebrin like)
- BIN2 (bridging integrator 2)
- CSF2 (colony stimulating factor 2)
- FSCN1 (fascin actin-bundling protein 1)
- KIF9 (kinesin family member 9)
- HCK (HCK proto-oncogene, Src family tyrosine kinase)
- TNF (tumor necrosis factor)
- FARP2 (FERM, ARH/RhoGEF and pleckstrin domain protein 2)
- ASB2 (ankyrin repeat and SOCS box containing 2)

Exact source: GO:0071800
